Gene set: regulation of synaptic transmission, GABAergic (GO:0032228)
Species: Caenorhabditis elegans
Database: WormEnrichr library GO Biological Process GeneRIF Predicted zscore
Set type: genes predicted for the term from their co-expression with genes already linked to it

Genes (200):
abts-3, acr-19, aex-3, AH9.6, amt-2, arcp-1, arrd-17, B0198.3, B0361.4, bug-1, C03H5.6, C26D10.6, C29H12.6, cab-1, cah-2, cal-4, camt-1, cdka-1, cest-19, cfi-1, cha-1, cho-1, cka-2, ckr-2, clh-2,
clip-1, cmk-1, cpna-5, cpx-1, D2023.3, daf-5, dgk-1, dgk-5, DH11.5, dmsr-8, dop-1, dop-2, dop-5, dop-6, dyn-1, egl-10, egl-21, egl-47, egl-8, exp-2, F02A9.1, F10E7.9, F19C6.3, F20D6.8, F21D12.3,
F28E10.1, F32B5.7, F54C9.7, F54E4.3, F54G2.1, flp-5, flp-9, fmil-1, frpr-3, gar-2, gbb-1, gbb-2, gfrl-1, glb-23, glb-24, glb-25, glb-3, glc-3, gopc-1, gpa-14, gpa-7, gpcp-1, H01G02.3, H10D18.5, H10E21.5,
H11E01.3, hda-4, hif-1, ida-1, ilcr-1, inx-1, irk-1, jip-1, jnk-1, jun-1, K05F1.6, K09E9.4, kcc-2, kcnl-1, kcnl-2, kin-1, kin-2, klp-4, kvs-3, lec-3, lev-10, lgc-39, lgc-41, lgc-56, lgc-57,
lgc-58, lim-9, lin-14, lite-1, lron-14, madd-4, marc-5, mfsd-6, mig-39, mpz-1, ncx-4, nep-11, nep-21, nep-26, nlp-13, nlp-14, nlp-15, nlp-18, nlp-43, nlp-8, nlp-9, npr-18, npr-2, npr-25, nrsn-1,
nrx-1, nssp-70, nssp-80, olrn-1, pag-3, par-1, pde-1, pde-3, pde-4, pdf-1, pdfr-1, pdl-1, pghm-1, pitp-1, plc-1, prhg-1, ptl-1, qui-1, rab-3, rbf-1, rgs-2, rgs-6, rimb-1, sad-1, seb-3,
ser-7, shk-1, shw-1, sipa-1, slo-1, slo-2, snn-1, snt-3, srsy-2, srx-45, ssr-2, sto-2, sto-5, sto-6, sue-1, syd-1, T12A7.2, T28D6.4, T28D6.5, tax-6, tom-1, tpa-1, trk-1, trp-2, twk-17,
tyra-3, unc-1, unc-10, unc-103, unc-104, unc-13, unc-14, unc-16, unc-18, unc-2, unc-36, unc-41, unc-43, unc-53, unc-58, unc-7, unc-79, unc-80, unc-9, VM106R.1, Y54G2A.26, ZC581.9, zfh-2, zig-5, ZK265.7
